# GO0005802 trans golgi network

Organism: Homo sapiens
Source: miEAA, miRWalk GO mature

microRNAs (101):
- hsa-miR-9-5p
- hsa-mir-31
- hsa-miR-128-3p
- hsa-miR-27b-3p
- hsa-miR-744-5p
- hsa-miR-130b-3p
- hsa-miR-331-3p
- hsa-miR-23a-3p
- hsa-miR-185-5p
- hsa-miR-935
- hsa-miR-20b-5p
- hsa-miR-375-3p
- hsa-miR-328-3p
- hsa-miR-92a-3p
- hsa-miR-222-3p
- hsa-miR-1-3p
- hsa-miR-769-5p
- hsa-miR-155-5p
- hsa-miR-18a-5p
- hsa-miR-30c-5p
- hsa-miR-138-5p
- hsa-miR-373-3p
- hsa-miR-21-5p
- hsa-miR-548b-3p
- hsa-let-7c-3p
- hsa-miR-125b-5p
- hsa-miR-374b-5p
- hsa-let-7b-5p
- hsa-miR-215-5p
- hsa-miR-298
- hsa-miR-320b
- hsa-let-7a-5p
- hsa-miR-378a-5p
- hsa-miR-29b-3p
- hsa-miR-130b-5p
- hsa-miR-33a-5p
- hsa-miR-484
- hsa-miR-106b-5p
- hsa-miR-210-3p
- hsa-miR-192-5p
- hsa-miR-326
- hsa-miR-877-3p
- hsa-miR-15a-5p
- hsa-miR-17-3p
- hsa-miR-141-3p
- hsa-miR-320a-3p
- hsa-miR-196a-5p
- hsa-miR-532-3p
- hsa-miR-324-5p
- hsa-miR-23b-3p
- hsa-miR-218-5p
- hsa-miR-125a-3p
- hsa-miR-335-5p
- hsa-miR-423-5p
- hsa-miR-22-3p
- hsa-miR-616-5p
- hsa-let-7f-5p
- hsa-miR-148b-3p
- hsa-miR-124-3p
- hsa-miR-100-5p
- hsa-miR-99a-5p
- hsa-miR-589-3p
- hsa-miR-191-5p
- hsa-miR-29a-3p
- hsa-miR-122-5p
- hsa-miR-10a-5p
- hsa-miR-107
- hsa-miR-186-5p
- hsa-miR-16-5p
- hsa-miR-26a-5p
- hsa-miR-26b-5p
- hsa-miR-30a-5p
- hsa-let-7d-5p
- hsa-miR-760
- hsa-miR-25-3p
- hsa-miR-27a-3p
- hsa-miR-140-3p
- hsa-miR-31-5p
- hsa-miR-34a-5p
- hsa-miR-20a-5p
- hsa-miR-196b-5p
- hsa-miR-103a-3p
- hsa-miR-423-3p
- hsa-let-7e-5p
- hsa-miR-24-3p
- hsa-miR-15b-5p
- hsa-miR-19b-3p
- hsa-miR-18a-3p
- hsa-miR-98-5p
- hsa-miR-1226-3p
- hsa-miR-7-5p
- hsa-miR-205-5p
- hsa-miR-193b-3p
- hsa-miR-93-5p
- hsa-miR-424-5p
- hsa-miR-615-3p
- hsa-miR-29c-3p
- hsa-miR-92a-1-5p
- hsa-miR-10b-5p
- hsa-miR-766-3p
- hsa-miR-17-5p
